Hepatosplenomegaly
Homo sapiens, DisGeNET, all sources

UMLS: C0019214
Class: Sign or Symptom

Score 0.3 or more (1):
PPP1R21

Score 0.1 to 0.3 (85):
CDKN2A, GBA1, JAK2, KRAS, LIPA, SLC4A1, SLC7A7, PLEKHM1, NPC2, ABCA1, ADAR, ATP6AP1, BRCA1, BRCA2, CA2, CALR, CAV1, CD3D, CD3E, CD247, CLCN7, FGFR2, GBE1, GLB1, GCLC,
GPR35, HBB, HEXB, IDUA, SP110, IFNGR1, IL2RA, IL7R, JAK3, LBR, LPL, SH2D1A, SMAD4, MPL, MST1, NAGLU, PIK3CD, PSAP, PEX2, RAG1, RAG2, SGSH, SLC2A1, STAT1, STXBP2,
TALDO1, TCF4, TP53, ZAP70, TNFSF11, COG1, GNE, SLC25A13, TCIRG1, COG5, RNASEH2A, STAG2, TREX1, COG2, PALLD, COG4, SAMHD1, GLRX5, TET2, STEAP3, SLC29A3, SCYL1, IFIH1, ALG8, RNASEH2B,
SRD5A3, PALB2, ALG9, FERMT3, ITCH, RNASEH2C, VMA22, HAVCR2, UNC13D, RNU4ATAC

Score below 0.1, mostly text-mined (41):
- CSF3 (colony stimulating factor 3)
- NPC1 (NPC intracellular cholesterol transporter 1)
- SMPD1 (sphingomyelin phosphodiesterase 1)
- SMUG1 (single-strand-selective monofunctional uracil-DNA glycosylase 1)
- ABL1 (ABL proto-oncogene 1, non-receptor tyrosine kinase)
- ALK (ALK receptor tyrosine kinase)
- XIAP (X-linked inhibitor of apoptosis)
- FAS (Fas cell surface death receptor)
- RUNX1 (RUNX family transcription factor 1)
- MS4A1 (membrane spanning 4-domains A1)
- CD40LG (CD40 ligand)
- CDK2 (cyclin dependent kinase 2)
- CHIT1 (chitinase 1)
- CCR7 (C-C motif chemokine receptor 7)
- STOM (stomatin)
- MECOM (MDS1 and EVI1 complex locus)
- F2 (coagulation factor II, thrombin)
- FLT3 (fms related receptor tyrosine kinase 3)
- GBA1LP (glucosylceramidase beta 1 like, pseudogene)
- HBA2 (hemoglobin subunit alpha 2)
- IL6 (interleukin 6)
- KIT (KIT proto-oncogene, receptor tyrosine kinase)
- MMP2 (matrix metallopeptidase 2)
- NPM1 (nucleophosmin 1)
- ABCD3 (ATP binding cassette subfamily D member 3)
- ABCD4 (ATP binding cassette subfamily D member 4)
- S100A1 (S100 calcium binding protein A1)
- S100B (S100 calcium binding protein B)
- TGFB1 (transforming growth factor beta 1)
- TIMP1 (TIMP metallopeptidase inhibitor 1)
- TIMP2 (TIMP metallopeptidase inhibitor 2)
- VWF (von Willebrand factor)
- MYOM2 (myomesin 2)
- TNFRSF13B (TNF receptor superfamily member 13B)
- ACAD8 (acyl-CoA dehydrogenase family member 8)
- KRT20 (keratin 20)
- STAP2 (signal transducing adaptor family member 2)
- RHOJ (ras homolog family member J)
- ADGRV1 (adhesion G protein-coupled receptor V1)
- TMEM201 (transmembrane protein 201)
- H3P10 (H3 histone pseudogene 10)
